Organism: Aspergillus nidulans FGSC A4
Source: Gene Ontology annotations
Aspect: molecular function
Evidence codes: IEA electronic annotation

Genes annotated directly (1):
- aglB: enables, IEA

Further genes annotated to more specific terms (15):
agl8, aglC, aglD, aglG, ANIA_00022, ANIA_00194, ANIA_02463, ANIA_02953, ANIA_03201, ANIA_03874, ANIA_08154, ANIA_08392, galA, lacA, lacB

GO term: galactosidase activity
Catalysis of the hydrolysis of galactosyl compounds, substances containing a group derived from a cyclic form of galactose or a galactose derivative.
Identifier: GO:0015925
Parent terms: is a hydrolase activity, hydrolyzing O-glycosyl compounds
Child terms with annotated genes: alpha-galactosidase activity (10); beta-galactosidase activity (5); arabinogalactan endo-1,4-beta-galactosidase activity (1)
